Organism: Homo sapiens
Source: Harmonizome dataset HuGE Navigator Gene-Phenotype Associations
Set type: phenotype
Association: gene-phenotype associations by automated GWAS curation
Measurement: genetic association by text-mining

Genes (25):
AKT1, NRAS, GRIA1, PIK3CA, IL7R, CD14, JAK1, HLA-DMB, CDKN2A, HLA-DPB1, PHF6, DNMT3A, TPMT, WT1, CYP3A5, FBXW7, FLT3, KRAS, RUNX1, COL11A2, TNF, NBN, CDKN2B, NOTCH1, PTEN

Set: Precursor T-Cell Lymphoblastic Leukemia-Lymphoma
